Organism: Homo sapiens
Source: DisGeNET, all sources
Class: Neoplastic Process

Score 0.1 to 0.3 (1):
- KIT (KIT proto-oncogene, receptor tyrosine kinase)

Score below 0.1, mostly text-mined (54):
- CD34 (CD34 molecule)
- CTNNB1 (catenin beta 1)
- EWSR1 (EWS RNA binding protein 1)
- PDGFRA (platelet derived growth factor receptor alpha)
- TFE3 (transcription factor binding to IGHM enhancer 3)
- FGF23 (fibroblast growth factor 23)
- BCOR (BCL6 corepressor)
- ALK (ALK receptor tyrosine kinase)
- BCL6 (BCL6 transcription repressor)
- LCN2 (lipocalin 2)
- NAB2 (NGFI-A binding protein 2)
- SDC1 (syndecan 1)
- NR4A3 (nuclear receptor subfamily 4 group A member 3)
- MIR200C (microRNA 200c)
- ACTB (actin beta)
- AKT1 (AKT serine/threonine kinase 1)
- RND3 (Rho family GTPase 3)
- CTAG1B (cancer/testis antigen 1B)
- CTSL (cathepsin L)
- SARDH (sarcosine dehydrogenase)
- EPHB2 (EPH receptor B2)
- FN1 (fibronectin 1)
- FOLH1 (folate hydrolase 1)
- MMP14 (matrix metallopeptidase 14)
- NONO (non-POU domain containing octamer binding)
- PDGFB (platelet derived growth factor subunit B)
- PIK3CA (phosphatidylinositol-4,5-bisphosphate 3-kinase catalytic subunit alpha)
- PIK3CB (phosphatidylinositol-4,5-bisphosphate 3-kinase catalytic subunit beta)
- PIK3CD (phosphatidylinositol-4,5-bisphosphate 3-kinase catalytic subunit delta)
- PIK3CG (phosphatidylinositol-4,5-bisphosphate 3-kinase catalytic subunit gamma)
- MAPK1 (mitogen-activated protein kinase 1)
- PTPRC (protein tyrosine phosphatase receptor type C)
- SDHB (succinate dehydrogenase complex iron sulfur subunit B)
- SORD (sorbitol dehydrogenase)
- STAT6 (signal transducer and activator of transcription 6)
- TGFB2 (transforming growth factor beta 2)
- UBE2D1 (ubiquitin conjugating enzyme E2 D1)
- YWHAE (tyrosine 3-monooxygenase/tryptophan 5-monooxygenase activation protein epsilon)
- HMGA2 (high mobility group AT-hook 2)
- LHFPL6 (LHFPL tetraspan subfamily member 6)
- POSTN (periostin)
- NES (nestin)
- SDS (serine dehydratase)
- PALLD (palladin, cytoskeletal associated protein)
- PALD1 (phosphatase domain containing paladin 1)
- CD274 (CD274 molecule)
- ZBTB7A (zinc finger and BTB domain containing 7A)
- MED15 (mediator complex subunit 15)
- PPP6R3 (protein phosphatase 6 regulatory subunit 3)
- CREBRF (CREB3 regulatory factor)
- JAZF1 (JAZF zinc finger 1)
- CTAG1A (cancer/testis antigen 1A)
- MIR30A (microRNA 30a)
- NUTM2A (NUT family member 2A)

Disease: Mesenchymal Cell Neoplasm
UMLS: C1334699
